plasma membrane raft distribution (GO:0044855)
Homo sapiens, miEAA, GO Annotations indirect mature

microRNAs (7):
- hsa-miR-1238-3p
- hsa-miR-3198
- hsa-miR-4309
- hsa-miR-4464
- hsa-miR-4653-3p
- hsa-miR-4748
- hsa-miR-670-3p
